Organism: Homo sapiens
Source: DisGeNET, all sources
Class: Disease or Syndrome

Score 0.3 or more (11):
- TMEM67 (transmembrane protein 67)
- UMOD (uromodulin)
- ANKS6 (ankyrin repeat and sterile alpha motif domain containing 6)
- INS (insulin)
- SDCCAG8 (SHH signaling and ciliogenesis regulator SDCCAG8)
- SEC61A1 (SEC61 translocon subunit alpha 1)
- DNAJB11 (DnaJ heat shock protein family (Hsp40) member B11)
- IFT80 (intraflagellar transport 80)
- ALG8 (ALG8 alpha-1,3-glucosyltransferase)
- FAT4 (FAT atypical cadherin 4)
- ALG9 (ALG9 alpha-1,2-mannosyltransferase)

Score below 0.1, mostly text-mined (39):
HNF1B, GLIS2, NEK8, PRKD1, GLIS3, NPHP1, NPHP3, CC2D2A, AGT, ARF4, COL4A1, CTNNB1, EIF4EBP1, FGF2, MTOR, HIF1A, IL6, PKD1, PKD2, PKHD1, HNF1A, TFAP2A, TNF, TNS1, TSC2,
IFT88, OFD1, STX11, CPQ, KIF3A, GPSM1, INVS, IFT25, XPNPEP3, TTC21B, JADE1, DNAAF1, CYS1, MIR17HG

Disease: Cystic Kidney Diseases
UMLS: C1691228
